Organism: Rattus norvegicus
Source: Rat Genome Database disease ontology annotations (part 3 of 3)
Evidence codes: ISO sequence orthology

Genes annotated directly: ISO from ClinVar, continued:
Plcb2, Syt5, Gstz1, Glg1, Sugp2, Fat1, Nefm, Madd, Atp6v1h, Exog, Vezf1, Kcmf1, Eps15l1, Parp10, Exoc2, Usp5, Rpl13, Dner, Crlf2, Ckm, Exosc10, Hes1, Ak5, Uba52, Il1rn,
Iqsec1, Kcnn3, Dlc1, Zswim8, Gga1, Mtg2, Rpgrip1, Dhx40, Atxn2l, Bckdk, Baz2a, Scn5a, Tmem242, Bcs1l, Rbm26, Atxn1, Lgr4, Phip, Bud13, Adcy6, C5h8orf89, Pygl, Etfbkmt, Cdk5rap3, Lama4,
Muc17, Gsdme, Prkcg, Upf3a, Tjp3, Slc30a5, Trip10, Tm6sf2, Nup214, Ppl, Gpc3, Farp1, Aldh3a1, Rpgr, Prrc2a, Pbx4, Tmem163, Qki, Wee1, B4galnt4, Txlna, Cry1, Trim21, Stxbp4, Fam174c,
Noct, Fut1, Telo2, Abcb1a, Cntn6, Map3k6, Scgb1d2, Abitram, Zscan30, Zfp532, Fbxo10, Cdh1, Cfap43, Cul4b, Aida, Grhl2, Fhit, Gid8, Inpp5a, Aco1, Tyw3, Tpgs2, Plb1, Clk4, Ascc2,
C12h12orf43, Vldlr, Hunk, Acin1, Rnpepl1, Arhgef37, Ppp1cc, Smarcc1, Dtl, Wdr17, Cdc34, Gnaq, Gtf3c4, Gcc2, Rcn1, Copg2, Ctdsp2, Vil1, Gpsm1, Adamts6, Nucb1, Washc3, Gtf3c3, Zfp366, Slc22a16,
Tktl1, Cdk6, Etaa1, Cinp, Cpeb1, Tomm22, Lvrn, Rtkn2, Ddx23, Rit2, Tmed9, Cep83, Rasef, Usp33, Ankrd33, Commd8, Uba7, Tspan32, Psap, Cep192, Tmem63a, Tmem200a, Abl2, Cacng8, Cdc42bpb,
Idua, Nbas, Gabbr1, Rev3l, Zfp111, Hal, Ccnjl, Prdm5, Elf5, Mtrex, Mtdh, Dop1b, Lats1, Cenpf, Wdr97, Lclat1, Srp14, Txlnb, Nufip1, Arid3b, Btbd9, Mlst8, Rhpn2, Selenof, Tmem63b,
Enosf1, Gripap1, Arid1a, Triml1, Nox3, Anxa5, Fam8a1, Wfdc17, Ccdc178, Ctps2, Mroh8, Tns4, Sp3, Itgb3, Cox7a1, Capza2, Crybg1, Rap2c, Pi4kb, Dgcr2, Zdhhc4, Trim35, Csgalnact1, Pik3r2, Acbd5,
Pepd, Gpi, Atxn10, Zfp706, Plcb4, Arpc3, Cdc25b, Col4a6, Rgp1, Pcm1, Tmem175, Cox4i2, Birc5, Iffo1, Ndufaf6, Dnajc16, Pigg, C9orf72, Parva, Tgfbrap1, Tesk2, Wdr7, Eya4, Kif18b, Rapgef1,
Stam, Acan, Net1, Dcaf15, Kpnb1, Akap11, Ell, Mapkap1, Cd74, Fmnl2, Polr2e, Clic3, Pigu, Thbs1, Abhd15, Vps8, Paqr5, Cdkl5, Cog3, Radil, Adcy8, Dlst, Kazald1, Nexmif, Myh13,
Vma22, Tent4a, Prpf6, Slc17a8, Psmd1, Tns3, Arhgap29, Vps35, Lamtor5, Slc2a10, Oscp1, Homer1, Ascl2, Synpo2, Ctcfl1, Zfp11, Fam120a, Tsacc, Zc2hc1b, Grid1, Slc6a6, Sdk2, Capn11, Trim45, Rassf3,
Usp7, Pkp4, Prmt7, Casr, Sorcs3, Thap3, Nsl1, Cdh3, Tapbpl, Gapvd1, Sec62, Cylc2, Psph, Aqp7, Fbxo42, Mmp16, Cbs, Smc5, Kif21b, Mad1l1, Sash1, Sh2d6, Nrsn1, Ccdc13, Fcsk,
Plin5, C15h3orf49, Zscan21, Lilrb4, Srsf7, Cep128, Nmt1, Golga3, Adcy3, Washc5, Sf3b3, Pigk, Abca1, 4933427D14Rikl, Psmb10, Ifi27, Nuggc, Slc25a23, Trappc13, Cux2, Nlgn1, Cyp4f1, Krt18, Stambpl1, Mlph,
Hmox2, Caps, Sycp3, Leng8, Wdr13, Hdac3, Soat1, Ctnnbl1, Trmt2b, Lage3, Sh3bgrl2, Cpa3, Pygb, Picalm, Mterf3, Tars3, Marchf3, Zscan25, Pianp, Sumf2, Foxf1, Ccdc61, Prdm4, Aff1, Suco,
Klhl1, Rc3h1, Ptp4a2, Slc45a3, Mastl, Wbp2, Ppp3cc, Zfp37, Mtmr10, Setbp1, Gad1, Phf21a, Aldh1l2, Ptger1, Smg6, Plcxd3, Zfp827, Dock11, Mgst2, Arsb, Strn, Synj2, Tmx1, Macrod2, Aldh1a1,
Mta3, Saxo5, Arrdc4, Zfp428, Copb1, Acad9, Fgr, Crat, Ubap2, Zpr1, Rhbdl2, Pdhb, Antxr2, Yme1l1, Slc44a2, Plec, Ywhab, Setx, Usp16, Pias2, Chst15, Kdm5b, Osbpl8, Hook3, Rap1gap2,
Pgm2, Rac1, Myof, Slc41a1, Gmds, Ifnar1, Klhdc2, Arl4a, Adgrg2, Slc25a42, Spi1, Myo16, Cep70, Dach1, Sf3a3, Zbtb42, Mmab, Enox2, Ddx1, Rnf167, Mbnl1, Slc2a5, Mcm5, Gli1, Gnal,
Furin, Gapt, Rpl38, Card11, Proser1, Crtam, Olfm1, Tsr1, Mia2, Tshz3, Snx29, Gnai2, Chtf18, Nme7, Palld, Tent2, Eif2ak4, Srpx, Rad17, Tmem269, Dlg3, Tpd52l2, Proser3, Cd3d, Saxo2,
Clec4f, Polr1a, Aven, Vamp4, Dmxl2, Clmp, Dcp1b, Trim16, Tnfrsf25, C10h16orf89, Nars1, Cntfr, Rab30, Card19, Pcnx1, Vstm2b, Garnl3, Clic5, Aplp2, Usp38, Rplp0, Arhgap28, Daam1, Eps15, Nploc4,
Sbno2, Kifc1, Rnps1, Ap1ar, Adamts12, Armc9, Gpr137, Rpf1, Foxred2, Kat5, Ermp1, Top1mt, Spag6, Cdk8, Gabpa, Col11a2, Eml4, Rapgef3, Emilin1, Bicra, Samm50, Shmt2, Tmem129, Ubxn11, Gfra4,
Syt6, Rsrc1, Rabep2, Med17, L3mbtl3, Irak3, Cxxc4, Tnrc6c, Phpt1, Zan, Ccnt1, Usp22, Tnxb, Aldh4a1, Ca10, Pak2, Tut1, Col11a1, Itgb6, Snap23, Rims4, Nmd3, Dhrs11, Sec11a, Dpp9,
Kcns3, Adar, Xylb, Kcnh5, Dis3, Map1lc3a, Nars2, Kidins220, Mrpl1, Chd6, Nup153, Nup93, Galnt1, Cryzl1, Lef1, Srprb, Nup188, Mroh6, Taf13, Spast, Mia3, Sgk2, Slc12a3, Trnau1ap, Mff,
Nr4a2, Afg3l2, Pde7b, Ptprd, Pmfbp1, Dcun1d3, Plekhg4, Lsm14b, Ern1, Bmper, Lrp8, Pkp1, Nfat5, Usp4, Zfp185, Arhgap20, Ccdc57, Med16, Dennd1a, Map3k15, Garem1, Heyl, B4galt1, Mlxip, Rarres1,
B9d1, Fndc1, S100a13, Cldn12, Zdhhc23, Taf1c, Rab3gap2, Sike1, Slc22a2, Clu, Tmprss6, Catsperb, Virma, Zbbx, Nhsl3, Ppia, Pdpr, Pkhd1l1, Knstrn, Crym, Pdcd1, Fbxo9, Alkbh4, Rela, Csnk1g1,
Tmbim6, Hdac10, Pask, Erlin1, Magi2, Zcchc4, Add1, Cimap1d, Rpia, Strn4, Fam20a, Elmo2, Tep1, Stx17, Aldh3b3, Bud23, Ercc4, Tbc1d22b, Ube2e3, Hmgcs1, Ddx4, Tbc1d15, Zbtb17, Smim8, Gnb1l,
Mybpc2, Ubash3a, Mdc1, Celsr2, Zer1, Sema4b, Mob2, Gpr108, Tcf7, Actn1, Kif1a, Kdm4c, Ikbke, Srebf2, Ankib1, Trim40, Ehd2, Krt80, Rnasel, Rhno1, Las1l, Pitpna, Spata22, Nol7, Igsf1,
Cdc123, Zfp598, Nrp2, Spata18, Rnh1, Siglec1, Zfp692, Birc6, Katnal1, Tpcn1, Osr2, Tiparp, Chp1, Plxnc1, Slc9a6, Mansc1, Kri1, Il3ra, Zmym6, Wwc2, Mtrf1l, Eif3g, Lipg, Rreb1, Magi3,
Colgalt1, Ptprn2, Msx1, Prss16, Slc25a33, Ccdc85c, Megf11, Hrg, Ushbp1, Sptbn5, Hnrnpc, Dmrtc2, Ago4, Hmgb2, Amot, Siglecl1, Cilp2, C13h2orf76, Psmd10, Ubtd2, Coa6, Arhgef9, Poll, Atxn7, Fbn1,
Sbspon, Tuft1, Ppil6, Spats2l, Wwtr1, Ddah1, Kin, Rassf7, Cnksr2, Gpr161, Tamm41, Afap1l2, Cfap70, Slc66a1, Grsf1, Fgf20, Mob1b, Hsp90b1, Alx4, 6430548M08Rikl, Pmm1, Meikin, Pdlim2, Septin2, Ppcdc,
Ddrgk1, Smim7, Htr3b, Snap25, Ahi1, Psmd4, C19h16orf78, Cers6, Cyrib, Sf3a1, Mtmr12, Brip1, Myom3, Brsk2, Dhrs4, Tmem38b, Tnfsf13b, Igdcc4, Exoc3, C17h5orf24, Slc11a1, Lgalsl, Sugt1, Usp53, Prkar2a,
Cfap57, Prkci, Tbrg4, Rras2, Stat2, Hsf5, Gabre, Slc16a3, Zmym1, Slc9a7, Trim15, Hmcn1, Trat1, Ino80, Casz1, Bid, Rcor3, Acy3, Cmss1, Ralbp1, Psma1, Oas3, Elovl3, Myo3a, Neil2,
Rbbp4, R3hcc1l, Pus7, Mrpl28, Rusf1, Ythdf2, Acap1, Tcaf1, 4921524L21Rikl2, Suclg1, Stab1, Rfxank, Mmachc, Actmap, Gabrb2, Plk2, LOC103691076, Phrf1, Brat1, Mamstr, Dnah6, Rpl34, Hsph1, Dtx2, Ints8,
Large1, Atad5, Atp6v0a1, Snrnp40, Lhfpl6, Dync1li1, Zfp148, Aebp2, Dusp19, Ptpn12, Yap1, Ccdc117, Lrrc39, Dazap2, Man1a1, Gnptab, Slc4a3, Cept1, Myo1g, Tmem268, Cops3, Csnk1g3, Tjp1, Stat5a, Baz2b,
Mical2, Rpl30, Cacna1d, Noc2l, Mmp7, Jag2, Yaf2, Cip2a, Nrxn1, Larp1b, Mdn1, Drosha, C17h10orf67, Diaph3, Kynu, Hnrnpll, Pla2r1, Sh3yl1, Zfp267, Slc7a6, Lrrk1, Dpysl2, Mdm2, Tmem219, Cchcr1,
Srek1ip1, Kat6b, Mphosph9, Clstn2, Ctsa, Polr2b, Hhla1, Malsu1, Ano8, Cntrob, Ldlrap1, Cep131, Setd3, Adgrg3, Scml1, Atg4d, Cwc27, Ppp1r37, Camsap1, Chfr, Slc39a8, Cmtm2b, Rpl37a, Ipo5, Arhgef19,
Mnd1, Serpinc1, Armc1, Rab40c, Snx20, Pdss2, Tmem230, Slc5a2, Nfrkb, Arid5a, Sim2, Pou1f1, Gsto2, Miga2, Psmb7, Hus1, Maf1, Gbgt1, Cep162, Ap2b1, Heatr1, Scamp5, Atad1, Stam2, Uhmk1,
Mkrn2, Akt3, Anapc1, Apod, Map2k5, Clec4a3, Yrdc, Ddx5, Trim3, Tbc1d2, Atg4c, Rnf149, Lrpap1, Cyp27a1, Ankmy1, Serpinb7, Ints10, Psme4, Tnpo3, Prpsap2, Ice1, Dnai4, F13b, Aurkc, Coxfa4l2,
Apba1, Copa, Dbr1, Grb7, Matcap2, Phka1, Ptpn2, Six4, Meis1, Ddhd2, Zfp3, B4galnt2, Bri3bp, Pgghg, Rcor1, Vwa8, Med27, Trim36, Pou2af1, Ranbp10, Sox30, Cpne4, Abca7, Ptk2b, Rbm48,
Ola1, Adss1, Mpped2, Trrap, Rasal1, Ptch1, Tacr2, Acat2, Tp73, Inpp5k, Klhl26, B4galt5, Xrcc4, Kctd7, Lin9, Alpl, Dcaf6, Sag, Capn6, Tmem150c, Slc1a1, Map2k7, Actn2, Pms1, Polr3c,
Ybx3, Clpsl2, Plcb3, Kdm5a, Dcaf11, Erc2, Timm50, Wdr3, Gpsm2, Sema3e, Gapdh, Pax5, Arap1, Fancl, Wdr91, Dcps, Erbb3, Sack1h, Aanat, Hhipl2, Ppp4r3a, Cdhr5, Slc9a8, Lamc3, Tex2,
Golga5, Ttyh1, Golt1b, Ndufa5, Psmc4, Fcer1g, Prkar1a, Mmgt1, Slc22a15, Vwa3a, Flt3, Mettl22, Cand2, Hlcs, Adam32, Flt1, Wrap73, Sorl1, Ccdc27, Cuedc2, Ankrd13d, Mtor, Wwc1, Sgk1, Hsdl2,
Taf1a, Chchd3, Fdxacb1, Slc25a10, Dsc3, Ubap2l, Col4a5, Gbp1, Kif9, Cpa5, Mfge8, Nalcn, Pim2, Naa50, Timcc, Ankrd27, Commd6, Tatdn1, LOC100909998, Sectm1a, Vps26b, Gas7, Nlrp3, Ccne2, Tbc1d16,
Crip2, Sh2d4a, Brms1, Rig1, Cdkal1, Tacc3, Ccnh, Pygo1, Ppfia3, Shtn1, Camk1d, Smug1, Endov, Vrk2, Trpc7, Ndufaf4, Fyttd1, Obi1, Traf7, Exo1, Pip5k1a, Tbl3, Pstk, Il12rb2, Mga,
Tulp3, Gprc5c, Tmem17, Stx8, Impdh1, Csf1, Lrwd1, Scyl1, Ccdc38, Selenov, Nolc1, Npr3, Chrac1, Ranbp3, Ndufs5, Tbx19, Zwint, Xxylt1, Tango6, Fbxl18, Ppfia1, Glyr1, Ntn5, Safb2, Ints11,
Ascc1, Ptprm, Otud5, Tnpo1, St6gal2, Clasp1, St3gal2, Vps33b, Apln, P3h3, Slc25a1, Rassf8, Agmo, Sorcs1, Clptm1l, Snx13, Mrfap1, Lhx2, Cd209d, Epas1, Brap, Ntm, Dgke, Ttc13, Col23a1,
Tecpr1, Rbm3, Fyco1, Pgap2, Pgam5, Ptger4, Thoc5, Rsrc2, Plekha4, Il1rap, Lbh, Shmt1, Lrfn5, Gjc1, Stoml1, Kif16b, Pdzrn4, Scaf4, St13, Ctso, Tmem135, Bin1, Uba3, Ptger3, Zfp385b,
Tedc2, Naa30, Gask1a, Plce1, Adck2, Kat2a, Runx1t1, Uhrf2, Plekha7, Col26a1, Atp11a, Dhps, Ncapg2, Utrn, Nmnat1, Wapl, Rnf111, Wdtc1, Nop14, Pspc1, Rgs22, Tenm3, Ahnak, Zfp69, Them4,
Nudt13, Gbp5, Hnrnpab, Man2a2, Mphosph8, Dpyd, RT1-A2, Rad9b, Tpp2, Tnnt2, Naa40, Trib1, Bub1b, Trim2, Pdha1, Nsmce2, Rps24, C13h1orf21, Btaf1, Limch1, Il12rb1, Ddx60, Mydgf, Vps53, Dync2i1,
Atg4a, Nop2, Sqstm1, Slc4a7, Cacnb3, Cyp2e1, Ell2, Hivep1, Csdc2, Pnma8a, Ppp1r14a, Ush1c, Zdhhc14, Smyd3, Tyro3, Kcnk1, Clxn, Thnsl2, Ankar, Apip, Pank4, Spag9, Smad2, Rhbdd2, Trim10,
Icam1, Atg2a, Cfap65, Stum, Kat8, Zfp2, Mpnd, Esco1, Muc13, Msl3, Dock1, Piezo1, Tcp11l2, Zfyve21, Crebbp, Selenow, Tmprss15, Ppp3r1, Skap1, Samd3, Prrg4, Pm20d2, Fam241a, Mtfr2, Abhd11,
Aox1, Plxnb2, Il17ra, Cyp2f4, Eloa, Wdr75, Gria2, Atp5mc3, Hexim2, Pi4ka, Bcl2, Erg, Sardh, Dlgap2, Fam216b, Wasf3, Entpd7, Smu1, Zxdc, Adh1c, Gorasp2, Ethe1, Pdcd4, Kif5b, Zfp618,
Mocs1, Gpr158, Ccz1, Zfp865, Klhl12, Ahsa1, Fam13c, Ndor1, Aldh18a1, Mrgprx2, Vapb, Tmem62, Arhgap18, Sgcd, Slit3, St14, Mprip, Fundc2, Pde4b, Ndufa11, Gga3, Pebp4, Slc37a3, Ahr, Mindy1,
C5h6orf163, Banp, Zcchc7, Naprt, Lgals8, Spata20, Coro2a, Csgalnact2, Rpusd2, Syngr2, Cdr2l, Ca2, Map4k1, Dcaf12, Arhgap45, Slpi, Ech1, Cxadr, Lamp1, Esyt2, Fam3b, Fli1, Ciz1, Cep112, Eif3i,
Kat14, Sipa1, Wdr27, Atpsckmt, Gfus, Ern2, Ptar1, Atp1a4, Anxa2, Cdkn2aip, Ncf4, Polr2g, Arhgef25, Hrh2, Nsdhl, Tnrc6b, Nfkbib, Pgs1, Kiaa1191, Epb41l3, Tbc1d19, Hmgb1, Vash2, Syap1, Alg5,
Duox1, Thap2, Col14a1, Mkx, Mbd2, Slc24a4, Magohb, Nav3, Fbxw9, Mapkapk2, Aktip, Ca13, Osgin2, Gp6, Fcrl6, Kcnk2, Irak2, Npc1, Arhgef4, Erich6, Nrdc, Utp25, Tmem144, Arl13b, Ubfd1,
R3hcc1, Pomp, Pimreg, Arfgef3, Nudt12, Plagl2, Cmip, Csrp1, Fbn2, Ankrd46, Mtx3, Pknox1, Rbm10, Bdh1, Adgrl4, Phf7, Kifap3, C6h14orf180, Drc11, Prdm14, Fbxo27, Pitpnm1, Pnpla6, Nbeal1, Fbxl14,
Tnfaip1, Abcf3, Ide, Nmu, Casc3, Pan3, Mfn1, Snx3, Grm4, Hsf2, Myom1, Ctsb, Coq10b, Phb2, Cpa4, Dlg5, Gpr176, Ets1, Cisd3, Edaradd, Ccdc83, Pola2, Abcb8, Gxylt1, Nup42,
Gphra, Nr1h2, Lin7a, Smg9, Agr3, Enoph1, Uroc1, Hid1, Aacs, Sphkap, Cdca5, Myo3b, Grk3, Dram2, Sytl1, Ctnnal1, Ppwd1, Rps9, Dmgdh, Tigd4, Ak7, Plpp7, Arhgap1, Syt10, Coq3,
Brpf3, Cenpi, Ino80d, Ccdc92, Hsf2bp, Fxr2, Slc9a3, Srp72, Flot1, Ss18, Dhx9, Pgf, Lbp, Cep295, Xab2, Negr1, Slc3a2, Sgo2, Imp4, Pycr2, Kcnt2, Rprd1a, Dpp10, Abcc1, Banf1,
Tmem65, Gclm, Impa2, Rab3b, Adam10, Fendrr, C19h16orf95, Cramp1, Mrps6, Lztr1, Jmjd6, Shisa5, Aipl1, Dstyk, Nol4l, Btbd10, Slc17a6, Aldh3b2, Ift25, Ppp1r13l, Dpp3, Umps, Tmco2, Ppp6r3, Nsd1,
Rrp1, Retreg2, Trdmt1, Samd4b, Oaz2, Ankrd6, Alkbh5, Rpl27a, Dst, Add3, Adam17, Zfp457, Prkaa1, Cyp21a1, Clpb, Kif17, Parvb, Rasal2, Hacd3, Accs, Tcea2, Tmem126b, Cenpc, Vps33a, Zfp64,
Muc6, Plbd2, Pbx3, Dzip3, Ndufs6, Srsf9, Usp48, Hdhd5, Gtf2h5, Rpsa, Adamts3, Gtf2h1, Hspa4, Tmco5a, Cbx4, Pus10, Stx4, Cldn15, Spata21, Slc16a10, Ttbk1, Ndufa9, Rorb, Dzip1l, Tmem106c,
Gltp, Zfhx3, Czib, Uqcrfs1, Kcna2, Bach2, Srsf6, Enpep, Ndufaf7, Mthfd1l, Ruvbl2, Ccdc7b, Cdnf, Auts2, Il13ra1, Syncrip, Ube2d1, Cfap210, Ndrg3, Btbd19, Tcf24, Spmip3, Vta1, Wnt4, Tmem254,
Phc1, Map4, Ndufc1, Ddx51, Gtf3c5, Thumpd2, Tbc1d8b, Chl1, Sel1l, Kif21a, Psen1, Atp5po, Nrn1, Prlr, Itgb7, Tsr3, Dynlt3, Gipr, Slc44a1, Gpkow, Slc16a7, Krt7, Timm29, Ikbkb, Ccdc174,
Antxr1, Sdsl, Syt2, Snrk, Ktn1, Fgfr3, Cyb5r3, Sos1, Sh2d3c, Prmt3, Rpl14, Rassf2, R3hdm2, Rps6ka2, Aldh7a1, Atp6v1c1, Hdgfl2, Slc35a3, Tars2, Csnk1g2, Myo9b, Lztfl1, Ppp4r4, Srd5a1, Kdm3b,
Cdip1, Haus1, Gbp4, Lig1, Ap1b1, Setdb1, Gadl1, Mtf2, Prdm10, Ncs1, Hgs, Eef2k, Arhgap9, C11h3orf70, Cenph, Marchf6, Btbd3, Zeb2-as1, Mobp, Fam234a, Tac4, Acsl3, C7h19orf25, Rrm2b, Pgm1,
Nop58, Bco1, Fkbp5, Padi4, Cgrrf1, Lrp3, Sbf1, Tmem143, Snx21, Ift38, Sipa1l3, Bccip, Svep1, Tatdn2, Zmat4, Kcne4, Ublcp1, Myrf, Plekhg1, Arhgap44, Phldb1, Mecom, Prkx, Tas1r1, Macf1,
Tle5, Slain2, Ano5, Ppp1r14b, Insl3, Clec5a, Cwf19l2, Irag1, Ggct, Fryl, Dip2b, Tanc1, Wnk1, Ehmt1, Twf2, Bcl6b, Glipr1l2, Dclk1, Col19a1, Utp6, RT1-Hb-ps1, Eif5b, Lair1, Atp13a5, B4galt7,
Taf1, Mrm1, Hectd1, Vps39, Mthfd2l, Ceacam4, Senp6, Ilrun, Ilkap, Pik3c2b, Fam110b, Pfkfb3, Grm5, Sdf2l1, Dnaaf19, Zfp780b, Ubxn4, Fn3krp, Folh1, G2e3, Alg1, Ccndbp1, Tmem260, Rimklb, Rps6ka3,
Cs, Asb4, Nit2, Nap1l4, Plekhn1, Atp13a1, Itsn2, Rnf40, Rtn4, Rprd2, Atl2, Mios, Dand5, Sdcbp, Ap2a2, Tent4b, Adamts18, Ostf1, Nfyb, Melk, Rexo4, Eif4e3, Gpam, Glmp, Atpaf1,
Kansl1l, Grin2c, Epb41l4b, Arhgef16, Hsd17b7, Esr2, Tnk2, Dimt1, Fibp, Mib2, Mier2, Kcnma1, Stim1, Thumpd3, Clstn1, Syne2, Tp53i13, Mapk14, Atf2, Ppm1a, Tom1, Anp32b, Calr, Neurl1b, Abcb4,
Stk11, Tubd1, Zmynd8, Hars1, Myo5c, Birc2, Mta1, Pgr, Enox1, Ccdc181, Fam185a, Fcgbp, Ap1m1, Samtor, Zc3h18, Meak7, Col20a1, Cfap69, Shroom4, Kdr, Celsr1, Nedd4l, Tnni1, Col15a1, Taf4b,
Ppp1r42, Rpl11, Tctn3, Sdad1, Gopc, Lmbr1l, Kndc1, Cd151, Sec23a, Tmem9, Nqo2, Usp8, Tfcp2, Gemin8, Atxn3, Ptgr2, Nhej1, Foxp4, Itgb1, Pithd1, Phactr2, Mbip, Myo5b, Nox4, Map4k4,
Fbl, Bicd1, Zfp347, Mms19, Fggy, Ift54, Hif1an, Pacsin2, Papss1, Map4k5, Cul3, Slc36a2, Sufu, Erap1, Cdk17, Cryz, Elp3, Polr3h, Prex1, Mgat4a, Gucy1a1, Tti1, Lrrc8d, Tiam1, Psmd6,
Nr5a2, Dyrk2, Ints7, Lims1, Acadl, Nrap, Ftcd, Ripk2, Cwc22, Lnp1, Spag16, Fstl5, Snx1, Ecd, Fbxl2, E2f1, Trim24, Septin12, Gsta1, Ndufs4, Id3, Hcls1, Frmd4a, Fam76b, Pdxdc1,
Crls1, Iars1, Tnip2, Dyrk4, Vapa, Aknad1, Potefam1l1, Prkd2, Agpat4, Btrc, Crisp3, Ubxn2b, Pak4, Zzz3, Wdr5, Ints4, Ankrd13b, Foxred1, Nr2c1, Tdrd1, Ostm1, Fam193a, Polr3e, Mus81, Prmt8,
Gpnmb, Nfkbie, Odf2, Cd86, Ptprz1, Slc27a4, Ngdn, Scamp3, Rpusd3, Alpg, Isg20, Bri3, Hibadh, Sf1, Ncam2, C15h8orf74, Slc13a2, Dgki, Tfip11, Ttbk2, Ppip5k2, Slc27a2, Aasdh, Mrps31, Decr1,
Opn3, Pdzd4, Ppme1, Dnajc13, Sertm1, Zfyve16, Tra2b, Cry2, Ppih, Rnf207, Tmc7, Bclaf1, Il1r2, Dhx32, Rnf17, Fbxl15, Tnk1, Rps3, Lrrc58, Chrnb4, Rfc5, Ttc3, Padi6, Paxbp1, Gstm4,
Dock2, Tmprss4, Tec, Vps4a, Med12, Psme2, Cdh6, Prelp, Ptpn14, Hapln1, Sirt4, Mcm10, Zbtb41, Gatd3a, Fcho2, Acsm2, Bsg, Uggt2, Itga9, Eepd1, Adgrb2, Megf6, Npdc1, Ccdc47, Ddx49,
Ate1, Plekhg6, Cep85, Slc25a32, Stxbp2, Pip5k1b, Nol3, Plekhb1, Hsp90ab1, Chd1, Csk, Tbc1d24, Gpank1, Ydjc, Fam131c, Tmem50b, Trim66, Cdh12, Gmfg, Mdga2, Map2, Rab29, Clip4, Ndc80, Siae,
Cactin, Helz2, Unc119, Nrg3, Slc25a39, Gtf2h3, Pex12, Gemin6, Dnaja2, Snx2, Poldip3, Zyg11a, Cfi, Cdkn1c, Sclt1, Tcn2, Ap3m2, Pla1a, Tasor, Stk32b, Arhgap27, Slco4a1, Znrd2, Dhx34, Raph1,
Gnl2, Akap10, Heatr5a, Mtcl2, Ppp2r1a, Pkm, Fancb, Prss8, Nt5dc1, Zbtb10, Tmem161a, Engase, Dusp7, Grik4, Thpol1, Pla2g4c, Galnt12, Kdm1a, Gphn, Itgb2, Fkbp8, Ube2d3, Ash1l, Musk, Usp10,
Nagk, Uvrag, Chst6, Sik3, Anapc4, Fez2, Tmed6, C10h16orf96, Atp2c1, Nde1, Mims2, Ckap4, Sack1b, Klkb1, Dhx8, Lamp2, Ccdc66, Iftap, Intu, Mcm9, Aldh16a1, Alox5ap, Adarb1, Atp11c, Dnhd1,
Adap1, Rps12, Polr2j, Poglut3, Abca8, Esrrg, Rcc1, C4h2orf42, Arhgap24, Fbxl5, Ldlrad4, Hormad2, Gmeb2, Reep6, Khnyn, Ppid, Cnnm2, Mal, Atp7a, Tbc1d30, Ppm1f, Ippk, Prdm2, Adamtsl1, Cenpe,
Sema5a, Elf2, Ttc39c, Nfu1, Magi1, Hdc, Tstd1, Tlr4, Trpc4ap, Atad2b, Marchf2, Med14, Aars1, Galnt10, Ptgs1, Nudt16, Thra, Rnf126, Atpaf2, Itpripl1, Ap5m1, Ctdspl, Rbm28, Ak2, Wfdc3,
Ctnna2, Lrpprc, Ralgapa1, Acox1, Rnpep, Exph5, Zc3h13, Bad, Tigar, Ulbp1, Fth1, Sdk1, Pnpla2, Fgfr1, Nudt19, Zfp467, Zfx, Trpc4, Grk4, Ankfn1, Igf2r, Tardbp, Klhdc9, Ninl, Kctd17,
Pdia5, Nbr1, Trappc6a, Napepld, Mocos, Ap1m2, Aqp9, Klk15, Hnrnpul1, Mier1, Atf3, Xpnpep2, Irf6, Itgb5, Gpr37, Ank3, Vps50, Plin3, Adgre5, Zdhhc20, Camsap3, Pole2, Zc3h3, Epha10, Atad2,
Carmil1, B4galnt3, Nab2, Cdo1, Dtwd2, Kiaa1671, Arel1, Slx4ip, Ldah, Fancd2os, Deup1, Mapk11, Uggt1, Ppil2, Vav3, Igsf9, Nkiras2, Hkdc1, Coro2b, Hgsnat, Yeats2, Lamtor3, Atrx, Slc35f5, Scube3,
Zfp318, L3mbtl2, Ebf1, Ip6k1, Mtx2, Polg, Erbin, Marchf10, Rab3ip, Glrx3, Slc35b1, Catspert, Ppp1r9a, Mrps7, Slf1, Hapstr1, Tmc6, Ptpn7, Tada1, Pgm5, Naa16, Fbxo6, Acod1, Carm1, Hspbap1,
Bicdl2, Nek2, Slc22a23, Krt86, Kpna3, Zmat3, Slc51a, Itpk1, Lsm5, Ctnnd2, Nbeal2, Fndc3a, Saxo6, Trim17, Zwilch, Desi2, Sfxn4, Mtmr4, Prom2, Recql5, Cela2a, Ctdspl2, Smoc1, Aqr, Skic3,
Klhl38, Cds1, Nod2, Ankrd44, Ephx4, Atg4b, Ccnl1, Fancm, Qsox2, Xpo5, Gpcpd1, Tsnaxip1, Txndc17, Pafah1b3, Ints3, Nae1, Crlf3, Ska3, Orc2, Cped1, Gmfb, Cyp11a1, Rho, Parp12, Baiap3,
Ppargc1a, Naca, Cpo, Slc22a1, Slc38a5, Ranbp2, Gpr162, Hip1r, Slc25a37, Numb, Mfap1a, Cfap61, Plin4, Immp1l, Smarca5, Dnmt1, Psmd13, Cdadc1, Sox9, Kiaa0319l, Trip12, Wdr46, Zdhhc5, Elmo3, Timp2,
Anapc10, Eef1akmt2, Zfp180, Ociad2, P4ha1, Tspoap1, Ngly1, Mei1, Brox, Fam114a1, C5, Sbsn, Ttc17, Bcl11a, Ptprj, Pmpca, B4galt2, Tfap2c, Trpa1, Arhgef3, Chd4, Fmn2, Galnt14, Dusp1, A3galt2,
Ctdnep1, Lama2, Hltf, Zdhhc6, Trappc14, Rps6ka5, Pnn, Myo6, Chordc1, Mfsd12, Andpro, Fbxo5, Mrpl24, Gucy1a2, Fnip1, Sema3b, Cttn, Slc25a3, Satb1, Pcyt1a, Ginm1, Btbd17, Dhdds, Pcdh15, Renbp,
Dhx35, Slc20a2, Cdcp2, Urb1, Bsdc1, Prpf18, Dglucy, Dsn1, Pja2, Phf8, Rnf150, Pdgfd, Rilpl2, Jam2, Smtnl2, Clba1, Tcp11l1, Tmem41b, Fbxw4, Efcab14, Efnb2, Cd101, Rgs9, Dnaja3, Unc13c,
Adnp2, Slc29a4, Safb, Ablim3, Far1, Fbh1, Pdia4, Add2, Prcc, Bltp3b, Nipsnap1, Man2b2, Tom1l1, Fxyd3, Zbtb6, Mdfic, Pyy, Tex12, Top6bl, Rnf141, Sorbs3, Msl3l2, Npc2, Emc10, Rabgap1,
Stag2, Med4, Cnot12, Jmjd1c, Tnip3, Sec14l1, Zdhhc3, Dlg2, Lpxn, Derl1, Pank2, Aldh8a1, Chm, Rbis, Srebf1, Pdhx, Slc35a5, Ube2q2, Ppp1r21, Psmd12, Atg16l2, Sesn3, Etfb, Tlr10, Dlk2,
C1qtnf9, Mlx, Sepsecs, Cnih2, Zscan26, Ltbp4, RT1-DMb, Rnf123, Kctd3, Vegfc, Sap30l, Top2a, Calb1, Cep126, Pirb, Snrpc, Psip1, Vps37a, Plekha1, Khdrbs3, Nrg4, Habp2, Mdm4, Stap2, Deptor,
Hipk2, Hacd2, Epb42, Spin1, Nid2, Prkdc, Celf1, Cd82, Cep44, Acaca, Shprh, Zbtb14, Gdpd1, Nfe2l2, LOC130046242, Dclre1c, Abi3bp, Tgif1, Osbpl3, Fndc3b, Smpx, Abcg1, Rnf144a, Rpl7, Ahcyl2,
Dhfr, Traf5, Ryk, Pcsk7, Slc12a9, Setd4, Odad4, Lins1, Tmem183a, Wfikkn1, Tram2, Ogfod3, Galc, Tfcp2l1, Rmp64, Srfbp1, Dnaaf1, Tbx2, Tbc1d4, Hagh, Gpc1, Rnf168, Atp2b1, Zfp251, Garin5b,
Dscam, Mkln1, Mlkl, Cluh, Hpse, Nup210, Kiaa0825, Ppp1r35, Xrcc6, Bbc3, Ndfip1, Gclc, Ppp6r1, Srrm2, Kbtbd12, Igfn1, Tfdp2, Sgsm3, Rasgrp4, Mettl24, C2h5orf22, Mex3a, Ankdd1a, Septin7, Nusap1,
Ipo8, Akap8l, Smpd3, Sgsm2, Agpat3, Nelfb, Atg9a, Zfp619, Nom1, Gfra1, Pom121, Src, Ddx39a, Usp54, Ncbp1, Smurf2, Phf21b, Sema4f, Trak1, Atp8a2, Svopl, Ift46, Selenoo, Sgip1, Ehmt2,
Arhgap12, Mpdz, Galnt3, Gucy1b1, Tsks, Kif22, Ppm1g, Sh3gl1, Prph2, Cacna2d3, Ephb4, Cdk10, Asmtl, Lrrc4c, Kdm2a, Rb1, Sema6a, Zcchc24, Tagap, Dph1, Clnk, Nr2c2, Adgrf3, Bmp6, Kyat3,
Icam2, P2rx7, Chn2, P4ha3, 4921524L21Rikl1, Epb41l4a, Clint1, Trpv3, Timeless, Matn4, Hmgcl, Yipf3, Cep19, Asgr1, Wdr1, Usp15, Ccdc17, Robo3, Syngr3, Mtcl1, Ccnq, Espl1, Lif, Kif27, Cd164,
Rasgrp3, Casp12, Sncg, Wdr90, Ubash3b, Atrnl1, Apcdd1, Tipin, Clk1, Acsl4, Hcn3, Entrep1, Kcnj16, Slco1c1, Slk, Rtl4, Lcn12, Wnt9a, Spry3, Ndufs2, Odr4, Ctsl, Ilf2, Fbp1, Pfn2,
Ppm1n, Nadsyn1, Kcnk5, Galnt6, Lats2, Hspa9, Slc27a6, Mgll, Rev1, Ddx56, Gpr85, Srgap1, Zfp410, Med1, Rab11fip2, Herc4, Nol11, Adrm1, Vps13d, Slc33a1, Glis2, Adam12, Vamp7, Axin1, Mroh5,
Lgals3bp, Htt, Nudt2, Lonp1, Mipol1, Gp2, Slc25a14, U2af1, Cnst, Pfkp, Slc25a13, Dpp4, Lhfpl4, Hp1bp3, Tank, Smim15, Mrpl48, Tf, Lrrc3, Scn3a, Sestd1, Mamdc2, Tango2, Acad8, Sh2b2,
Slc25a28, Wdr89, Mtg1, Jagn1, Pdgfa, Alkbh7, Cntn5, Clec4e, Taok2, Fyn, Eea1, Fsip1, Ccp110, Havcr2, Ptprh, Mybbp1a, Gtf3c1, Sctr, Plekhh2, Ssrp1, Nipsnap2, Ppp6c, Col18a1, Adcy7, Adamtsl2,
Laptm4b, Tmem127, Bloc1s6, Nlgn2, Cacna1e, Slc38a7, C2h4orf46, Map6d1, Jag1, Rplp1, Idh3b, Eif3m, Pag1, Szt2, Ogt, Pstpip1, Ttc27, Zdhhc15, Slit1, Smim24, Pex11g, Sidt1, Washc4, Usp2, Cfap144,
Prdx4, Nemf, Dennd5a, Mrps17, C1h19orf47, Cnbd1, Pde1a, Lyl1, Vtcn1, Agfg2, Kif18a, Ralgds, Rab37, Rgs7, Anapc2, Ficd, Mcf2l, Rpap1, Cfap53, Spp1, Exosc8, Itih2, Tdrkh, Ncapd3, Bche,
Ipo13, C1qtnf1, Emilin2, Cds2, Atf7ip2, Kdm6a, Stk11ip, Ttll4, Lrrc74b, Tdrd3, Herc1, Lingo2, Arfgef1, Apba2, Slc45a4, Anpep, Cthrc1, Mettl17, Rab12, Ocrl, Unkl, Smc1b, Man1c1, Ampd3, Tgfbr3l,
Rfwd3, Ndufaf5, Cdyl2, Akr1b1, Fam221a, Lcor, Septin11, Mxi1, Hnrnpdl, Bcorl1, Tesmin, Rbm24, Bicdl1, Cbarp, Kmt2a, Cgref1, Chmp1a, Dnah2, Ptpn13, Myh10, Ilf3, Eif4g2, Pcid2, Gpr107, Scgb2a1,
Pla2g4d, Nelfcd, Zfp346, Cemip2, Retsat, Rasgrf1, Gmpr, Focad, Ssb, Kctd1, Tnfsf10, Dhcr24, Mecp2, Arhgap25, Ak9, Stxbp3, Itgb8, Tmem64, Nipal4, Rnf43, Ccdc6, Bora, Rcc2, Stk39, Ndufb5,
Sema3a, Rsph14, Otog, Gpatch2, Snd1, Tdrd7, Klc3, Tspan14, Pcdh11x, Msrb1, Tead4, Il2rg, Ckap5, Xrn2, Dgka, Ksr1, Trmo, Klhl7, Tacr3, Chmp6, Hyou1, Plekhg7, Aar2, Uxs1, Ncoa7,
Parp9, Angpt1, Scarb2, Med6, Igsf8, Ubr2, Slc6a2, Hsd17b13, Depdc1b, Lnpep, Sv2a, Nsun6, Stk26, B3galnt1, Supt5h, Psmd2, Syngap1, Txnrd3, Mpst, Tdg, Dgkd, Pou2f1, Nlrc5, Spire1, Bspry,
Rbms2, Tlr2, Tbpl1, Mib1, Bbs4, Lmbr1, Man2b1, Kcnh7, Slc18b1, St6galnac1, Chka, Grik2, Tsc22d2, Spock1, Greb1l, Rufy3, Cep72, Slf2, Hprt1, Smyd2, Sstr1, Mafg, Pls3, Kctd19, Astn1,
Dis3l2, Fmo1, Myo7b, Slc25a38, Ptprf, Ticrr, Ccna2, Rad51, Abca5, Hcfc1, Pank1, Mrpl35, Amotl2, Tmem167b, Nipal3, Mtif2, Bmpr1b, Mlec, Pkd2l1, Adprhl1, Mrc2, Cald1, Mak16, Slc12a4, Cd244,
Psmg1, Icmt, Dysf, Spib, Btbd1, Rcn3, Pyroxd2, Pofut2, Cdk11b, Plxna3, Fah, Fam174b, Tnc, Ggnbp2, Znhit3, Rida, Ppie, Pnpla8, Ctnnb1, Cxcl14, Setd1a, Gmeb1, Dhrs7, Entpd5, Fgfr4,
Hmga2, Atp2b3, Zfp219, Kif7, Plch2, Nif3l1, Rdm1, C1d, Rbbp8nl, Tpm1, Cxhxorf58, Ano10, Il33, Ska1, Dera, Zyg11b, Lars1, Sfswap, Ddx27, Psmc1, Myocd, Cass4, Ppp1r3a, Drg2, Thsd4,
Mpp1, Ppp2r2c, Midn, Myh3, Tet1, Mid1, Catsper3, Gpd2, Nr2f6, Wdr49, Cgn, Tsg101, Jcad, Pdcd2l, Mrpl2, Dctn6, Hdac9, Matn2, Itprid1, St8sia5, Rbm6, Esr1, Apbb1ip, Cwf19l1, Smtn,
Trmt5, Pkd1, Bsn, Ankrd45, Mylip, Cnot10, Gon4l, Spint2, Prodh1, Rnf31, Asic1, Ptprr, Sec61b, Ccl22, Spindoc, Ankrd33b, Tll1, Spns1, Stkld1, Gldc, Met, Klc4, St3gal1, Myo19, Iqgap3,
Ube2c, Elf1, Mapk6, C2cd2, Ttc21b, Coro1c, Dusp22, Pbx2, Grin3a, Robo4, Tanc2, Zdhhc11, Bbof1, Zfp281, Pde8a, Cntln, Bach1, Rps16, Rai14, Cfap96, Bicral, Gcm1, Tor1b, Myo7a, Akip1,
Ube2b, Fgl1, Klhl11, Nudt16l1, Nup205, Grb14, Stx1a, Ube2k, Abraxas2, Trit1, C10h17orf75, Fcer1a, Fam76a, Fnbp1l, Efhc2, Timm44, Ca5a, Srp9, Mrpl39, Dffa, Plcd3, Dnttip2, Mrpl13, Atp9a, Mri1,
Tle2, Kpna5, Patz1, Cul5, Sulf1, Arhgef28, Atf7ip, Faxdc2, Stradb, Zfp292, Ppp1r36, Tgds, Arid2, Fam199x, Casp8, Zfp384, Hbp1, Bdh2, Luc7l1, Srrd, Cox7a2, Trpc1, Arhgef2, Cttnbp2nl, Cpeb4,
Ing5, Rab5c, Zbtb34, Zfp687, Drc7, Odc1, Cilp, Trim69, Fosl2, Usp28, Klf4, Sp100, Ccdc82, Iws1, Rin2, Scnn1a, Arfgap1, Clcn7, Acaa2, Rufy2, Gng4, Srcap, Snx33, Notch2, Ptdss2,
Dnajc11, Katna1, Metap1d, Scfd1, Galnt11, Lrr1, Mcts1, RT1-Ba, Oxsr1, Pik3r4, Cd47, Ntrk3, Arhgap10, Gtf2h4, Ppp4c, Strap, Map3k5, Snx14, Cop1, Ncor2, Pcsk6, Rc3h2, Prr14, Wipi2, Alg13,
Rrp9, Adcy9, Ift88, Sycp2l, Nap1l1, Nckipsd, Efcab11, Sertad4, Tinagl1, Ptms, Lnpk, Rnf146, Tmem120a, Gsap, Fam20c, Sars1, Rsph6a, Efna5, Gtpbp2, Slc22a5, Rab18, Cadps2, Snrnp27, Dmkn, Ptpn1,
Dhx30, Eml2, Snf8, Sack1f, Naa60, Adamtsl5, Mxd4, Mycbpap, Wasf2, Sos2, Serinc1, Nub1, Chlsn, Mcf2, Nfia, Vps36, Crocc, Bnip2, Mrpl58, Ccnd2, Tcerg1, Rabl3, Psd, Fermt2, Il18bp,
Utp20, Anxa1, Igf2bp3, C1h11orf16, Gtf2f2, Atp6v1a, Lrriq1, Pdlim1, Mrpl22, Trmt61a, Mkrn1, Katnal2, Rpl7l1, Zfp653, Rrm2, Llph, Ciapin1, Wdr33, Impact, Itgb4, Obscn, Foxn3, Ahcy, Galnt18, Pacsin1,
Med13, Tcf7l2, Nt5dc2, Galns, Mboat2, Ccs, Zyx, Gpbp1l1, Dscaml1, Ttc39b, Ago2, Golm2, Haghl, Gtf3c6, Ash2l, Fbrs, Lrch1, Abca6, Clptm1, Emc3, Cpz, Ankrd55, Mindy2, Vma12, Zfp704,
Ube2m, Lcmt1, Rab14, Cep43, Akr7a2, Camk4, Nipal2, Rab11fip3, Tmc5, Cmc1, Poldip2, Ddost, Ndufab1, Pcyt2, Pcsk2, Parl, Irf1, Matr3, Igfbp4, Mmrn1, Cd163, Aff3, Tdp2, Gramd1c, Rgs1,
Adgrb1, Tbck, Ipo7, Galnt7, Gsk3b, Hacl1, Mab21l3, Polm, Gorasp1, Dpp8, Usp31, Smad4, Brk1, Chtop, Ints12, Sgsm1, Faim, Vdr, Med13l, Slc12a7, Eef2, Ptgr1, Copb2, Galnt5, Fbxl3,
Tgm3, Dvl1, Aph1b, Faap100, Zfp449, Zfc3h1, Cnnm3, Rbsn, Dtnb, Tead2, Fam53c, Tp53i11, Vps18, Btbd8, Anxa9, Trim5, Klhdc1, Acoxl, Tap2, Etv5, Galk2, Gemin2, Mrtfa, Ccdc77, Myom2,
Polr1e, Cacna1h, Prickle4, Btc, Pum2, Myo1f, Atg12, Tacc2, Acadm, Frmd8, Nucleolin, Bcr, Armc6, Gmpr2, Eif2ak2, Phf3, Rcan3, Tle6, Satb2, Tceal3, Smc6, E2f3, Dusp16, Aldh1l1, Tmem87a,
Ddx50, Plin1, Pyroxd1, Sfmbt1, Cnksr3, Gpr155, Mmp11, Rrm1, Osbpl10, Cyth1, Ocln, Far2, Pde1b, Bcl10, Ring1, Abtb2, Sltm, Spns3, Dpy19l4, Inca1, Echdc3, Elmo1, Ing4, Slc12a1, Nle1,
Cntn1, Zbtb40, Psma2, Cep135, Xrcc1, Ppfia2, Arf1, Rimoc1, Ddx20, Guf1, Srrm3, Nsd3, St3gal3, Slc25a26, Fam219a, Gfpt1, Aup1, Rars1, Ist1, Slc17a7, Cryba1, Secisbp2, Gabra4, Zfp831, Exoc3l4,
Ncapg, Rrp8, Thap7, Drc4

Disease: uterine corpus endometrial carcinoma
A uterine corpus cancer that is derives from the inner lining of the uterus.
Identifier: DOID:0050939
Parent terms: is a endometrial carcinoma; is a uterine corpus cancer
